NCI H23
Homo sapiens, Harmonizome dataset BioGPS Cell Line Gene Expression Profiles

Set type: cell line
Association: gene-cell line associations by differential expression of gene across cell lines
Measurement: gene expression by microarray

High expression (878):
CLEC1A NAB2 PLTP TRMT9B DHX57 CYP2E1 CAMP MYCL WNT2 CHRNA9 ZNF467 KLRC3 ECEL1 ESR2 ICAM5 KCNK15 SPOCK2 OPLAH MAFK MS4A6A NR4A2 TLE2 BHMT OSGIN2 KCNB1
CACNA1F CHGB DDX27 CER1 LRRC23 ZNF696 FOXE1 GABRD ATF6 TG LRCH3 PNMA3 CLBA1 DNAI4 PDZD7 IFNA17 ZNF268 PHF20L1 KCMF1 ZNF623 FOXC1 GABARAPL1 PRR4 WDR45 KMT5B
NCSTN KCNJ6 DDIT3 OSER1 RB1CC1 CPE CYP1A2 MCL1 PTP4A2 DCAF8 ABCA11P ZFTRAF1 TGS1 CLIP1 SLC2A3 TMEM134 ZNF354A TFPI2 ATG101 NCOA2 PNRC1 SLC38A2 HTATSF1 HBP1 SP3
CEBPB RPL8 MRGBP ZFP64 JUND PDIA6 SERINC3 MBTPS1 KPNA4 FAM53C RPN2 EGR4 PDE4B IFNGR2 ZFR TCIM TGIF1 PPP4R3A MRPL24 SPATA2L PRELID3B IGF1R MLF2 ELMO2 POGK
TIMP1 RALGAPB GNMT OS9 ADAR UNC50 NCOA6 TFAP2C OR7E37P NR4A1 SMG5 EFR3A NFE2L2 SENP6 BCL9 THADA S100A11 DAP3 OPRPN WDR5B GZMH C22orf46P SLC39A2 CBARP FBXO2
SPATA6 CA11 SUSD4 OTOF ART4 TAF1 CNNM4 IFNA4 TBKBP1 IFT88 ABCA7 TSPYL2 IL36A LAMP3 H1-1 SLC22A8 PPFIA1 NCOA3 ATG7 PNO1 ADGRB1 PPP6R3 GSS RASSF8 SCD5
TGOLN2 R3HDM2 PCOLCE2 ZMYND11 CHST2 SLC35H1 PRDM12 C8orf33 INO80B UBE2Z KDM2A EGR1 UBE2Q1 PRAMEF12 ADRA2C ONECUT2 XPOT CEBPD CPTP GRINA ARNT ZNF7 NDUFS8 PTP4A1 FAF2
SLC52A2 CTDSP1 ARF3 ERGIC3 B4GALT3 GTF3C2 STAU1 DCTN1 RPL30 NRDC IER2 PEX10 ETF1 DNAJC16 SLC2A4RG FBXO11 FOXJ2 CTNNBL1 PTK2 STX4 NFKB2 PRCC ZNF217 C1RL CSN2
HS1BP3 TMEM41B BET1 SBNO1 ATP5F1E OPCML MAN2B2 SIK3 ZMYM4 UBTF FBXO42 MEAF6 STYK1 CDK17 ZKSCAN3 PART1 PDK4 PDE7B PALMD S100A8 MYCN SLC5A5 CATSPERZ KIR2DL2 THNSL2
CCDC7 ZBTB10 ARL14 ADCYAP1R1 MAP3K14 PTP4A3 SCG2 SEZ6L SLC17A7 REL CCNT1 PCMTD2 TDRD12 GAB1 SLC5A2 RPS6KB2 MAP7D3 ATP2B1 LIF ADAM17 SHC1 STAT3 TTPAL PPP1CA MRTFB
SLC50A1 NEBL PPP4R3B AKIRIN1 FXYD1 ARHGEF11 DHRS12 YY1AP1 DFFA CHMP1B APCS TAB2 KCNG1 OPHN1 MAGED2 LRPPRC AP4S1 YTHDF1 HNRNPK MYL12A ATP1B3 ONECUT1 METTL1 SLC28A1 HEXIM1
STX16 KRAS ERP29 IFNA14 PPP1R11 RPS27 UBE4B QTRT2 GNL3LP1 MC3R JUNB ZNF14 WASL SOS1 KDM6B EPOR BICRAL GPR37 ZNF16 RBBP9 RNLS UNC119B ZNF768 MEP1B GCFC2
HAX1 ERF USP14 PTPRN WFDC2 MYO7A EMILIN2 FAM86C1P DAPK2 STC1 SYT5 RYR1 AGMAT CRH NFAT5 STAB2 GLI1 CCL20 PER1 ARTN HRG KDM4A TYMP PFDN4 PYHIN1
CCN5 BICD1 AMELY TEK DENND5B GPATCH8 APMAP CYTH1 SYT13 ZNF638 CCL5 N4BP3 TSKS CCZ1 FHL1 TOB2 VPS28 CTDSP2 VWA5A PGGHG SEMA4C SLC39A1 ROBO3 LGMN TAF1B
ATRAID E2F6 LGSN KCNA4 CEP164 PCNP ZNF84 PDGFRL CDH20 MYL12B P2RX4 SELP SLC2A9 DNAH7 CNKSR2 PCSK1N ZCCHC8 NIT1 KTN1 POLD4 ZNF140 RBM39 PHF21A RAB22A HSF4
GUCY1B2 MSL2 ZFAND3 GPX4 SLC39A4 RPL37 RAB6A AARS1 TPT1 RHAG PREPL CYSLTR2 ZNF12 ADRA1D OCLN KDM3A CLDN10 HSF1 SAT1 SPIN1 FADD MERTK USP21 ZNF219 ARMCX2
METTL25B IBSP SEMA6B ZC3H3 HSPA9 SLC12A5 TSPY1 CPS1 SPRYD7 PTH1R CSPG5 OLFM1 NPTX2 RORB KLRK1 FAM153A PTPRH C22orf31 SERPING1 CD8A NPY SVEP1 SLC19A3 CYP26A1 SIRPB1
RELB CCZ1B NR4A3 UNC93B1 BBOF1 OR10H3 GPR50 CLSTN3 TRIM48 CAMKV RBM34 PPP1R1A ZNF276 SMG6 CNKSR1 TAL1 ZMYM1 SCRIB HUWE1 STAT5B HYOU1 MAPK8IP1 TIGAR NPFF LRP10
DCC EIF4G3 LSM14B TFB2M PTPN12 BTBD2 RPP38 CACNA1I TRMT61B NFIL3 SIK1 DNAJB9 KLK13 F8 KCNF1 LRIF1 CYP3A43 TESMIN SETD1A EFNA1 SINHCAF NPEPL1 POMZP3 SMG7 GLG1
TMSB4Y SEPTIN2 PEAK1 GREM2 LAPTM4A PHC1 DGAT1 IQSEC2 H2BC21 PTMS ZSCAN18 NRBP1 YBX3 CLSTN1 CLCN2 HECW1 KDM5A NRSN2 OCRL SVIL ABITRAM NADK RPL22 PAPOLB VIPR2
PCBP2 GCNT4 GLO1 ERC2-IT1 CHRNA2 CSRNP2 B4GALT7 KLHL24 C1orf56 ARHGAP24 ANKMY1 FBXW11 TCFL5 GRAMD1B YY1 C1S RAP2B IZUMO4 SIGLEC5 STAG2 PPT1 FBXO24 BBC3 KLF11 IFT20
OSMR LINC01558 ASXL2 C2orf42 EDEM2 CNNM1 NTS TNFSF10 UCN NCAN GNAL LPAR3 TNNI3 PLEK SEMA6D CNR2 PRDM13 SCUBE3 RGS6 PTPRO FAM50A CDH10 TRIB1 CCT4 SLAMF7
GRPR SPRED2 ZBTB39 GNA14 RPAP2 RND2 TBL1X CSNK1D ITSN2 NDST2 METTL8 IGF2BP3 NDUFV1 MAGI2 IL6ST PABPC3 PDIA5 GPR135 ISCU MEPCE DPM1 MYH15 ZNF384 SUPT7L STUM
RNF114 INPPL1 STRAP SLC39A14 SUMO1 CYP24A1 NIPAL2 TRO AIP RUVBL1 MNT SSB PUS7 PSEN1 LY86 GBA1LP PCGF1 F10 BCL7B BASP1 PIP DAXX PMS2P5 HSPA4 PNPLA6
PLD3 CDC50A CACTIN AVPI1 VPS8 LAMA2 FAM114A2 CREM PRKAR1A YPEL5 UBE2H TBC1D15 UGGT2 PYGL IL19 RSPH6A MEF2D DND1 PRODH2 PGAP3 NRG2 ACTR2 EZH1 ZNF358 DOCK6
CLK4 NBN RPS21 ATP6AP2 EBAG9 SUPT6H TNFSF18 E2F5 PEX5 PNMA8A H6PD ADRA1A ITGB1 DYNC2I1 FLT4 HOMER1 ZNF606 KCNQ2 SPAG4 MAGEA4 CD7 OR7E156P IL6R LAMC3 SYP
GJC2 STAT4 CANX GMEB2 COA4 H2BC7 HTR5A SECISBP2 NFYC CRIP1 TINF2 ZNF839 ATG14 TMEM131 TLR5 S100A12 STK4 CD5 RIOX2 HNRNPA0 PIAS3 SLC1A7 DDX19A ANKRD53 IMMT
IFNB1 PFKFB2 NELFCD ENSA RNF10 ISYNA1 INTS3 YWHAB CERS6 SLC35F6 CUX1 LAMTOR2 LANCL1 PYCR1 CKS1B GALNS PDE8A GABARAPL3 BAZ2A SHARPIN DMTF1 PIGV POMT2 GNAS CDK2AP1
TRPC4AP UBE2NL PLPPR2 TLX1 MTMR3 PRB1 WAC SLC6A13 EFNB1 FAM86B1 GATAD1 DAPK3 LAX1 MOGS MIA2 DDX3X SLC9A1 PCBP1 KCTD13 GPAA1 ELK1 CHAC1 ZNF335 SEM1 SLC35E2B
RNF44 TEX261 SCFD1 ZBED1 BCL11A AGFG1 CD40 TET3 ZBTB22 NFS1 CUL3 PUM1 ZCCHC4 RAD50 RPL39 SGPL1 SNAP25 RNF13 FNDC3B INSL3 ATP6V1G1 HSPBAP1 FANCC RHPN1-AS1 ADGRB2
GPR183 CRMP1 ENTPD5 DZANK1 GORASP2 CCDC30 LHX3 PRRX2 RELN CALCB ECHDC2 MASP1 CD27 AICDA RAE1 F5 PCK2 KATNIP PMS2P2 PARP6 ACP1 SEMA3A ZBTB35 TAS2R4 RAPGEF3
ACTR5 TRPV4 HS2ST1 SPATA31C2 ULK1 RPS6KB1 CCDC92 KCNQ3 SMYD5 HOXC13 TCHH RETREG2 SPAG8 GAS8-AS1 PRR13 PFDN2 NIPBL H2BC10 LMAN1L EHD3 PMS2P1 UBC DTNB ZFAND5 COPZ1
H2AC25 TENT5A TRIM15 SLC17A4 CORO1B NPTX1 SPR TMA16 GNPDA1 ISG20L2 ATP6V1C1 COA7 RSF1 NCOR2 MTHFD2 PRRC2B ZNF334 PRB3 DENR CALCA FBXO28 DUSP12 NKX6-1 AP5Z1 NGRN
LMAN1 MED1 HCG4B RAB3IL1 GTPBP4 MUM1 ADGRL1 CRIPT C11orf24 HDAC3 YES1 CLU MYBPC3 CLINT1 LPCAT3 VAPB CASQ1 ZBTB14 CAD SLC35E3 FCGRT NR2F1 ACTR10 GHRH CDKL3
NLRP2 ALK RAB6B CLSTN2 SLC22A14 MAGEC2 OR7A5 NINL DNAAF1 IL13 PDE4D GRM6 RETREG3 NOX5 MBD5 GJA3 SHANK2 DUOX1 SYF2 RNF103 SPACA9 MAN1B1 CACNG2 OR2H2 UBIAD1
PUM2 AMPD2 PTAFR

Low expression (359):
PSIP1, PTTG1, SEC13, NDUFB6, SEPTIN9, SNX1, COX6B1, ACTN4, JPT1, PGD, MAP2K1, URM1, PRPS1, ARHGAP17, RRM1, UBR7, GSTO1, ZDHHC6, PDXDC1, CDKN3, RBX1, SAP30, PRC1, APIP, CDK1,
CHCHD7, TLCD3A, CEP55, SHCBP1, TMX2, TTF2, MELK, BLMH, SPCS3, RANBP6, AURKB, GPI, DEF8, GLRX, CCNB2, ASPM, ACAT2, TACC3, FN3KRP, QARS, COQ6, COX7B, CYB5R3, HELZ, CYB561D2,
CENPM, UQCRC1, ABHD17B, PSMD6, FARP1, MPRIP, SNRNP25, TUBB4B, MRPL39, CENPF, KIF23, CDC20, SLC25A46, CENPU, BIRC5, CISD1, TUBB3, ELOVL6, IVD, PDXK, NNT, KDM1A, CCND3, MAD2L1, RMDN3,
GLE1, SPC25, NDUFA2, PARPBP, HMGB2, PBK, ACYP1, ZMIZ1, RPSA, ASF1A, TJP2, NRL, FEN1, CARS2, RHOBTB3, DCTN3, MRPS34, TPX2, OXR1, ENDOG, ECT2, HSDL2, KIF18B, MCUR1, ASCC3,
ETFA, NDUFS3, NDUFS7, AKR1A1, ELF4, ARL6IP1, PLEKHM1, CDCA8, TECR, ARL6IP5, FH, TPP2, MCMBP, GALE, PIMREG, OIP5, SMARCA4, THYN1, KIF20A, MEGF9, BUB1B, FAM111A, SMARCA2, PLIN3, IFIT2,
ZDHHC13, HMMR, TGFBR2, PACSIN2, DONSON, SKP2, NEK2, GPX1, ARPP19, EIF3K, CDR2, NAP1L4, PFKP, TPGS2, NUP62, NUDT15, NUSAP1, TALDO1, DLAT, SEC24A, RRAGA, TAOK3, UCHL3, ITPR3, TIPIN,
TUBA1B, DPP3, HSD17B12, CCNA2, ZWINT, TMEM126B, GPSM2, TBC1D1, MCUB, SYNJ1, GALK2, ZFTA, KCTD9, EIF2S3, CENPA, LGALS3BP, LSM3, ANXA11, ACO1, SMC4, PLAA, HINT1, HERC1, NAA16, RUVBL2,
MKRN2, CKAP2, TTK, ANKRD10, PARP4, ELOVL1, PPP2R3C, NOAZFP, PTTG3P, ASH2L, KIF4A, NDUFAF1, AP5M1, DPF2, FAH, KIF18A, ECPAS, MRPL23, BID, S100A13, TTC23, DEPDC1, RACGAP1, USP3, TIMM10,
COPS3, CAMK1, FRG1, CIB1, KPNA2, TFPT, UBA3, TAS2R16, HMGB3P1, EIF2B3, KIF14, PLSCR1, HJURP, UQCR10, PPP2R1B, CDC25C, KIF11, BARD1, MRPL35, SUN2, SAE1, SFT2D2, DDT, CCNB1, XRCC1,
SP100, ZMAT5, ZW10, DNAJC9, POLR2L, NDUFB3, LYZL6, KIF2C, LARS2, PSRC1, CASP7, DLGAP5, H4C3, NPRL2, TFDP1, PPA1, MALT1, GADD45GIP1, ATP6V1E1, EPB41L2, PHLDA3, GPATCH1, SLC25A5, ATP5MC3, BUB3,
POP4, PHGDH, RNF8, TUBB, PALB2, DNM2, GBE1, GLUD2, CCNG1, SLC25A1, TLN2, CLP1, TOP2A, MORC2, SMC6, NDUFA3, PPIF, FDFT1, BDH2, SRSF3, NUDT1, ESPL1, ARFGAP2, PALLD, STRA13,
ARMH3, GAB2, RNPEP, CNN3, LDHA, SLC31A1, MRPS16, NCAPG, NT5DC2, SNRPA, PLGRKT, BUB1, FBXL5, HK1, DBF4, NDUFB8, SUCLG2, PRDX2, SEPTIN8, B2M, TMEM243, DPP8, ASB6, CLIC1, BABAM1,
DTYMK, KLHL7, DCXR, HMGB3, BAZ1A, USO1, CDC14B, SNRPD1, NCAPD3, ITGB3BP, MTMR2, PCNA, NUDC, RPA1, SCML1, MOCS2, GINS2, SND1, RHBDF1, FDX1, DERA, ABCB7, RPL14, TTLL7, PTS,
RRM2, TMEM38B, MIS18A, CHCHD2, CENPN, FXYD5, PDHB, GALNT1, PCLAF, CTPS2, MTR, SNRPD3, BSCL2, MKI67, SFXN3, MGRN1, USP4, SLC39A8, DDX39A, NAA60, TIMM8B, TKT, PANK4, SH2B3, RP2,
IDH2, GDF11, HIKESHI, GSPT1, AK1, FOXM1, NDUFB7, ZNF195, MZT2A
